GO term: polyamine binding
Species: Escherichia coli K-12
Database: Gene Ontology annotations
Description: Binding to a polyamine, an organic compound containing two or more amino groups.
Identifier: GO:0019808
Parent terms: is a amine binding
Child terms with annotated genes: spermidine binding (3); putrescine binding (3)
Aspect: molecular function
Evidence codes: IEA electronic annotation

Genes annotated directly (3):
- potF (putrescine ABC transporter periplasmic binding protein): enables, IEA
- ydcS (putative ABC transporter periplasmic binding protein/polyhydroxybutyrate synthase): enables, IEA
- potD (spermidine preferential ABC transporter periplasmic binding protein): enables, IEA
